STN1 (Saccharomyces cerevisiae): relations recorded in curated interaction databases

STN1 interacts with ATG12 (IntAct) [PMID 14690591]; CCR4 (BioGRID) [PMID 29158339]; LSM4 (IntAct/BioGRID) [PMID 10900456]; SSA1 (IntAct) [PMID 19536198]; TEN1 (IntAct/BioGRID) [PMID 11230140, 16767082, 17293872, 17947422, 18719252, 19172739 and 6 more].
STN1 is in a complex with TEN1 (IntAct) [PMID 14681455, 17293872, 22879408, 23851344].